Transcription factor: CEBPG (CCAAT enhancer binding protein gamma)
Species: Homo sapiens
Database: ChEA3 tissue library, skin
Content: genes co-expressed with the factor in samples of this tissue

Co-expressed genes (300):
PTP4A1, JAG1, CDS1, ESRP1, ASNS, MARK1, LNX2, TCEA1, VEGFA, SESN2, ZNF664, EPB41L4B, RNF128, TP63, GALNT3, CRKL, CERS6, ZNF185, MBOAT2, ERRFI1, FZD6, PITPNM3, CDC50B, NUP62CL, LRP11,
TPD52, AREG, SPINT2, ERMP1, MICAL2, C22orf23, CAMSAP2, XPOT, CCNI, GCLC, MAL2, DDIT4, SYBU, RAD51AP2, HMGN1, GPT2, RP5-862P8.2, MAPK6, TRIB3, CELSR1, EVPLL, ATF4, ERN1, DSG2, F11R,
NDRG1, RAB10, TMEM61, COL4A6, AFDN, BAIAP2L1, PCDHAC2, MAP7, PPP1R14C, CMTM4, CDH1, ZXDB, B3GNT5, ITGA6, STK24, LAMB3, SEL1L3, RIOK3, SLC38A1, EMB, ZNF768, GPR27, RBBP8, KLF5, PAX9,
H1-0, HOOK1, UPP1, KCMF1, CNOT6, CDCP1, RASSF6, PIP4K2C, HEY1, PSAT1, RP11-113K21.3, ITGA3, ADGRF4, NUS1, FLNB, CLDN12, RAD23B, ERICH2, ODC1, AARS1, UBAP1, SERPINB5, PROSER2, RNF6, MAPK13,
PRKAB2, KCNQ1, MKNK2, XPR1, TSLP, CORO2A, RNF144B, SCYL2, BNC1, USP43, ANXA3, GPR87, CDH3, CSDE1, SMCO2, CPD, TAS2R6P, KDM1B, FEM1B, ALKAL1, S100A14, IRF6, KHNYN, RCOR1, NCKAP1,
PHEX, LAMC2, CMTM8, ZNF204P, EYA2, TC2N, CMAS, CD2AP, RP11-562I5.1, NECTIN1, PCK2, EGFR, CMIP, HOMER2, YBX3, STT3B, TMEM123, COL17A1, MTSS1, CHMP4C, WASL, NHSL3, SPOPL, NLRP3P1, CSNK1E,
NFE2L1, COL4A5, MATCAP2, KIAA1671, MAOA, YARS1, SLC22A15, SLC3A2, FAM199X, MAP3K9, CCDC178, LPAR3, TPT1, MARCHF5, HBEGF, DOK7, HACD2, EFNB1, IQGAP1, KDM7A, FOXA2, LURAP1L, AP1AR, TMED2, STON2,
PKP2, JPH1, USP12, DUSP5, PPP4R4, TAB2, CRYBG1, FAR1, YES1, PLS1, SYT7, PTBP3, AC013268.3, ADAM17, SLC7A5, RAG1, TGFA, ABLIM1, BMAL2, TNFRSF21, HSPA5, CANX, GCC1, SEMA3F, TES,
CTAGE3P, NKX2-8, ITGB4, SMIM10L2A, PTPRF, ALS2CL, MEX3C, BCL7A, LPAR5, PAWR, RP11-434D2.11, RAB6A, RPL22, HSPA4L, DAPP1, AMMECR1, KRT17P1, AJUBA, RASSF9, JOSD1, RAB27B, IL18R1, SPINT1, SRPK1, NKX2-1,
ZNF770, BHLHE40, ATP5MC1P6, ESRP2, RPL26, MAP2K1, ZNF711, ETS2, PPP2R2A, YWHAZ, DOCK9, PLXNA2, GTPBP2, GSK3B, ZBTB33, ADIPOR1, TMOD3, IL18, GALNT1, CBLC, MXD1, SMIM13, HK2, OXSR1, STRN,
UNC5B, EHF, STK26, SERP1, MISP, PTPN12, POU4F1, OCRL, INAVA, LUC7L2, IER3, RPRD1A, COL7A1, YWHAG, GFPT1, IFNLR1, XK, SLITRK6, MST1R, MAP1LC3B, SDE2, ST6GALNAC2, TNFRSF10A, CLDN1, MARS1,
STRCP1, KRT17, GARS1, ATL2, EDARADD, RPS6KA1, CRYBB3, GPBP1L1, ENTPD3, SEMA4B, MICALL1, GRHL2, KCNK1, SDC1, PLCH2, PLEKHF2, TBL1Y, CTD-2649C14.1, VAV2, FUT3, PLS3, IL1A, GRPEL2, MYO6, RNF138
